GO term: brush border
Organism: Mus musculus
Source: Gene Ontology annotations
Aspect: cellular component
Evidence codes: IBA biological aspect of ancestor; IDA direct assay; IEA electronic annotation; IMP mutant phenotype; ISO sequence orthology; ISS sequence or structural similarity; TAS traceable author statement
The dense covering of microvilli on the apical surface of an epithelial cell in tissues such as the intestine, kidney, and choroid plexus; the microvilli aid absorption by increasing the surface area of the cell.
Identifier: GO:0005903
Parent terms: is a cluster of actin-based cell projections; part of apical part of cell
Child terms with annotated genes: brush border membrane (85)

Genes annotated directly (68):
- Actb (actin, beta): located in, IDA PMID:33129760
- Actn1 (actinin, alpha 1): located in, IDA (part of enterocyte) PMID:22114352
- Actn3 (actinin alpha 3): located in, IDA (part of enterocyte) PMID:22114352
- Actr3 (ARP3 actin-related protein 3): located in, IDA (part of enterocyte) PMID:22114352
- Add3 (adducin 3): located in, IDA (part of enterocyte) PMID:22114352
- Akp3 (alkaline phosphatase 3, intestine, not Mn requiring): located in, IDA (part of enterocyte) PMID:22114352
- Anks4b (ankyrin repeat and sterile alpha motif domain containing 4B): located in, IDA PMID:26812018; IEA; ISO
- Aqp1 (aquaporin 1): located in, IDA PMID:16133142; ISO; IEA
- Atp6v0a4 (ATPase, H+ transporting, lysosomal V0 subunit A4): located in, IDA (part of renal proximal convoluted tubule) PMID:11495928
- Capza1 (capping actin protein of muscle Z-line subunit alpha 1): located in, IDA (part of enterocyte) PMID:22114352
- Capza2 (capping actin protein of muscle Z-line subunit alpha 2): located in, IDA (part of enterocyte) PMID:22114352
- Capzb (capping actin protein of muscle Z-line subunit beta): located in, IDA (part of enterocyte) PMID:22114352
- Cgn (cingulin): located in, IDA (part of enterocyte) PMID:22114352
- Coro2a (coronin, actin binding protein 2A): located in, IDA (part of enterocyte) PMID:22114352
- Cubn (cubilin): located in, IDA PMID:12815097
- Dcxr (dicarbonyl L-xylulose reductase): located in, IDA PMID:11882650
- Ddi2 (DNA-damage inducible protein 2): located in, IDA PMID:15601832
- Diaph1 (diaphanous related formin 1): located in, IDA (part of enterocyte) PMID:22114352
- Dnm1l (dynamin 1-like): located in, IDA (part of enterocyte) PMID:22114352
- Enpep (glutamyl aminopeptidase): located in, IDA (part of columnar/cuboidal epithelial cell; part of mature renal corpuscle) PMID:16286663; IDA (part of columnar/cuboidal epithelial cell; part of Bowman's capsule of mature renal corpuscle) PMID:16286663; IEA
- Eps8 (EGFR pathway substrate 8): located in, IDA (part of enterocyte) PMID:22114352
- Espn (espin): located in, TAS PMID:10975527; IDA (part of enterocyte) PMID:22114352; ISS; ISO
- Ezr (ezrin): located in, IDA (part of enterocyte) PMID:22114352; IDA (part of brush border cell of the proximal tubule) PMID:24284068
- Flii (flightless I actin binding protein): located in, IDA (part of enterocyte) PMID:22114352
- Flna (filamin, alpha): located in, IDA (part of enterocyte) PMID:22114352
- Flnb (filamin, beta): located in, IDA (part of enterocyte) PMID:22114352
- Havcr1 (hepatitis A virus cellular receptor 1): located in, IDA (part of kidney proximal convoluted tubule epithelial cell; part of renal proximal convoluted tubule) PMID:29402223
- Lctl (lactase-like): located in, IDA (part of enterocyte) PMID:22114352
- Lima1 (LIM domain and actin binding 1): located in, IDA (part of enterocyte) PMID:22114352
- Lrp2 (low density lipoprotein receptor-related protein 2): located in, IDA PMID:12815097; ISO
- Mme (membrane metallo endopeptidase): located in, ISS; IEA; ISO
- Myh10 (myosin, heavy polypeptide 10, non-muscle): located in, IDA (part of enterocyte) PMID:22114352; IEA
- Myh11 (myosin, heavy polypeptide 11, smooth muscle): located in, IDA (part of enterocyte) PMID:22114352; IEA
- Myh14 (myosin, heavy polypeptide 14): located in, IDA (part of enterocyte) PMID:22114352; IEA
- Myh9 (myosin, heavy polypeptide 9, non-muscle): located in, IDA (part of enterocyte) PMID:22114352; ISO; IEA
- Myl12b (myosin, light chain 12B, regulatory): located in, IDA (part of enterocyte) PMID:22114352
- Myo15b (myosin XVB): located in, IDA (part of enterocyte) PMID:22114352
- Myo18a (myosin XVIIIA): located in, IDA (part of enterocyte) PMID:22114352
- Myo1a (myosin IA): is active in, IBA | located in, IDA PMID:15758024; IMP PMID:15758024; IDA (part of intestinal villus) PMID:20089841; IDA (part of enterocyte) PMID:22114352; 3 more
- Myo1b (myosin IB): is active in, IBA | located in, IDA (part of enterocyte) PMID:22114352; ISS; ISO; IEA
- Myo1c (myosin IC): located in, IDA PMID:15758024; IDA (part of intestinal villus) PMID:20089841; IDA (part of enterocyte) PMID:22114352
- Myo1d (myosin ID): located in, IDA (part of intestinal villus) PMID:21330445; IDA (part of enterocyte) PMID:22114352; ISO; IEA
- Myo1e (myosin IE): located in, IDA (part of intestinal villus) PMID:20089841; IDA (part of enterocyte) PMID:22114352
- Myo5b (myosin VB): located in, IDA (part of enterocyte) PMID:22114352
- Myo6 (myosin VI): located in, IDA (part of enterocyte) PMID:22114352
- Myo7b (myosin VIIB): is active in, IBA | located in, IDA (part of enterocyte) PMID:22114352; IDA PMID:24725409; IEA; ISO
- Nherf4 (NHERF family PDZ scaffold protein 4): located in, IDA PMID:19088451; IEA; ISO
- Nppa (natriuretic peptide type A): located in, ISO; IEA
- Plec (plectin): located in, IDA (part of enterocyte) PMID:22114352
- Pls1 (plastin 1 (I-isoform)): located in, IDA (part of enterocyte) PMID:22114352
- Prkci (protein kinase C, iota): located in, IDA PMID:33129760
- Prom1 (prominin 1): located in, IDA PMID:9356465
- Scin (scinderin): located in, IDA (part of enterocyte) PMID:22114352
- Sis (sucrase isomaltase): located in, TAS PMID:12150962; IDA (part of enterocyte) PMID:22114352; ISO
- Slc11a2 (solute carrier family 11 (proton-coupled divalent metal ion transporters), member 2): located in, IDA PMID:11090085
- Slc15a1 (solute carrier family 15 (oligopeptide transporter), member 1): located in, IDA (part of enterocyte) PMID:22114352
- Slc2a2 (solute carrier family 2 (facilitated glucose transporter), member 2): is active in, IBA | located in, IDA PMID:15601832; ISO
- Slc34a1 (solute carrier family 34 (sodium phosphate), member 1): is active in, IBA
- Slc34a2 (solute carrier family 34 (sodium phosphate), member 2): is active in, IBA | located in, IDA PMID:12773415
- Slc34a3 (solute carrier family 34 (sodium phosphate), member 3): is active in, IBA | located in, IDA PMID:12690469
- Slc38a2 (solute carrier family 38, member 2): located in, ISO; IEA
- Slc5a1 (solute carrier family 5 (sodium/glucose cotransporter), member 1): located in, IDA PMID:15601832
- Slc9a2 (solute carrier family 9 (sodium/hydrogen exchanger), member 2): located in, TAS PMID:10666043
- Snx5 (sorting nexin 5): located in, ISO; IEA
- Treh (trehalase (brush-border membrane glycoprotein)): located in, TAS PMID:12150962
- Ush1c (USH1 protein network component harmonin): located in, IDA (part of enterocyte) PMID:22114352; IDA PMID:24725409; IEA; ISO
- Vcl (vinculin): located in, ISS
- Vil1 (villin 1): located in, TAS PMID:10459016; IDA (part of enterocyte) PMID:22114352; IDA PMID:33129760

Genes annotated directly: located in, ISO (12):
- Dab1 (disabled 1)
- Ddr1 (discoidin domain receptor family, member 1)
- Gipc1 (GIPC PDZ domain containing family, member 1)
- Itpr3 (inositol 1,4,5-triphosphate receptor 3)
- Lct (lactase)
- Pdzk1 (PDZ domain containing 1)
- Rapgef4 (Rap guanine nucleotide exchange factor (GEF) 4)
- Rgs19 (regulator of G-protein signaling 19)
- Scart1 (scavenger receptor family member expressed on T cells 1)
- Scart2 (scavenger receptor family member expressed on T cells 2)
- Slc23a1 (solute carrier family 23 (nucleobase transporters), member 1)
- Slc9a3 (solute carrier family 9 (sodium/hydrogen exchanger), member 3)

Genes annotated directly: located in, IEA; ISO (4):
- Cdhr2 (cadherin-related family member 2)
- Ralgds (ral guanine nucleotide dissociation stimulator)
- Soat2 (sterol O-acyltransferase 2)
- Myl6 (myosin, light polypeptide 6, alkali, smooth muscle and non-muscle)

Further genes annotated to more specific terms (69):
- Rapgef3 (Rap guanine nucleotide exchange factor (GEF) 3)
- Itln1 (intelectin 1 (galactofuranose binding))
- Pld2 (phospholipase D2)
- Cdhr5 (cadherin-related family member 5)
- Ptger3 (prostaglandin E receptor 3 (subtype EP3))
- Slc17a4 (solute carrier family 17 (sodium phosphate), member 4)
- Slc22a12 (solute carrier family 22 (organic anion/cation transporter), member 12)
- Plb1 (phospholipase B1)
- Ace2 (angiotensin converting enzyme 2)
- Hsp90aa1 (heat shock protein 90, alpha (cytosolic), class A member 1)
- Slc6a19 (solute carrier family 6 (neurotransmitter transporter), member 19)
- Folr1 (folate receptor alpha)
- Abcg3 (ATP binding cassette subfamily G member 3)
- Slc75a1 (solute carrier family 75 member 1)
- Cybrd1 (cytochrome b reductase 1)
- Pcmt1 (protein-L-isoaspartate (D-aspartate) O-methyltransferase 1)
- Slc5a6 (solute carrier family 5 (sodium-dependent vitamin transporter), member 6)
- Slc19a1 (solute carrier family 19 (folate transporter), member 1)
- Aqp8 (aquaporin 8)
- Slc7a9 (solute carrier family 7 (cationic amino acid transporter, y+ system), member 9)
- Cd36 (CD36 molecule)
- Slc3a1 (solute carrier family 3, member 1)
- Aqp7 (aquaporin 7)
- Slc6a18 (solute carrier family 6 (neurotransmitter transporter), member 18)
- Hsp90ab1 (heat shock protein 90 alpha (cytosolic), class B member 1)
- Cltrn (collectrin, amino acid transport regulator)
- Atp7a (ATPase, copper transporting, alpha polypeptide)
- Slc46a1 (solute carrier family 46, member 1)
- Ca4 (carbonic anhydrase 4)
- Pex19 (peroxisomal biogenesis factor 19)
- Slc7a11 (solute carrier family 7 (cationic amino acid transporter, y+ system), member 11)
- Slc26a3 (solute carrier family 26, member 3)
- Mttp (microsomal triglyceride transfer protein)
- Prkcb (protein kinase C, beta)
- Slc28a2 (solute carrier family 28 (sodium-coupled nucleoside transporter), member 2)
- Nherf1 (NHERF family PDZ scaffold protein 1)
- Slc22a5 (solute carrier family 22 (organic cation transporter), member 5)
- Slc27a4 (solute carrier family 27 (fatty acid transporter), member 4)
- Pemt (phosphatidylethanolamine N-methyltransferase)
- Slc28a3 (solute carrier family 28 (sodium-coupled nucleoside transporter), member 3)
- B4galt1 (UDP-Gal:betaGlcNAc beta 1,4- galactosyltransferase, polypeptide 1)
- Pth1r (parathyroid hormone 1 receptor)
- Slc22a21 (solute carrier family 22 (organic cation transporter), member 21)
- Anpep (alanyl aminopeptidase, membrane)
- Abcg2 (ATP binding cassette subfamily G member 2 (Junior blood group))
- Shank2 (SH3 and multiple ankyrin repeat domains 2)
- Slc5a2 (solute carrier family 5 (sodium/glucose cotransporter), member 2)
- Slc6a14 (solute carrier family 6 (neurotransmitter transporter), member 14)
- Slc26a4 (solute carrier family 26, member 4)
- Slc17a3 (solute carrier family 17 (sodium phosphate), member 3)
- Npc1l1 (NPC1 like intracellular cholesterol transporter 1)
- Muc17 (mucin 17, cell surface associated)
- Slc5a8 (solute carrier family 5 (iodide transporter), member 8)
- Pik3cb (phosphatidylinositol-4,5-bisphosphate 3-kinase catalytic subunit beta)
- Drd5 (dopamine receptor D5)
- Ace (angiotensin I converting enzyme)
- Slc6a20b (solute carrier family 6 (neurotransmitter transporter), member 20B)
- Kcnk1 (potassium channel, subfamily K, member 1)
- Slc60a2c (solute carrier family 60 member 2C)
- Trpm6 (transient receptor potential cation channel, subfamily M, member 6)
- Atp8b1 (ATPase, class I, type 8B, member 1)
- Slco1a5 (solute carrier organic anion transporter family, member 1a5)
- Abcc2 (ATP-binding cassette, sub-family C member 2)
- Amn (amnionless)
- Slc20a2 (solute carrier family 20, member 2)
- Slc28a1 (solute carrier family 28 (sodium-coupled nucleoside transporter), member 1)
- Slc26a6 (solute carrier family 26, member 6)
- Gna12 (guanine nucleotide binding protein, alpha 12)
- Gna13 (guanine nucleotide binding protein, alpha 13)
